Organism: Homo sapiens
Source: Enrichr library GO Biological Process 2026
Set type: genes annotated to a Gene Ontology biological process
Resource: http://www.geneontology.org/

Genes (74):
BCL11A, ZBED1, UBA2, ZMIZ1, KIAA1586, JMJD4, USPL1, SLF2, SMC6, SUMO1, VIPAS39, LIPT1, TRIM28, PIAS1, RANGAP1, UBE2I, NSMCE1, SENP5, PML, LIPT2, ESCO1, DOHH, NSMCE3, SMC5, ZMIZ2,
SIRT1, CTH, SUMO2, P3H3, MDM2, SUMO3, IVL, NNAT, STX1A, P3H4, HDAC7, NDUFAB1, LOXL2, SLF1, NSMCE4A, TRIM27, SUMO4, TRPM4, EYA1, JMJD6, IFIH1, SIRT2, HDAC4, SIRT4, SIRT3,
ZNF451, EGR2, JMJD7, SENP2, CDKN2A, SENP6, LOX, SAE1, EID3, VPS33B, SENP7, UHRF2, CBX4, RANBP2, LOXL3, PIAS2, SIRT5, PIAS4, TOPORS, SENP1, SENP3, PIAS3, NSMCE2, HINT1

Set: Peptidyl-lysine Modification (GO:0018205)
